Transcription factor: FOXJ2 (forkhead box J2)
Species: Homo sapiens
Database: ChEA3, ReMap ChIP-seq library
Content: genes near the strongest ChIP-seq peaks of the factor, merged over experiments

Putative targets (1444):
FOSB, CRIP1, TEDC1, CRIP2, ERCC1, CFAP45, MIR4259, MIR23A, MIR27A, MIR24-2, MIR6088, FOS, MIR7-3HG, MIR7-3, NANOS3, TAGLN2, RNA5SP493, PIK3CA, MIR3189, PER1, LINC01220, TPPP3, PPP1R15A, FUZ, DNAI4,
MIER1, MED25, CFAP69, DUSP1, OAZ2, YTHDC1, RNU1-123P, KLF2, FEM1A, PLEKHA4, HMOX1, WEE1, KCNMB2, GDF15, LRRC25, ZNF473, VRK3, DENND4A, PLLP, NQO2, LINC01011, VAMP2, TAPBP, RGL2, BOD1L2,
MIR106B, MIR93, MIR25, COPS6, ZNF3, ZNF837, RNA5SP473, ZNF497, AP4M1, SPMIP3, MCM7, MIR6883, PJA2, LINC01948, TM6SF1, PPM1N, ZBTB22, ITGAV, XIRP1, MIR3679, ZNF395, ANTXR2, SNORD3J, HNRNPF, ZNF487,
RPS6KA5, DGLUCY, USP2, USP2-AS1, RPS5, EFHC2, MIR181C, MIR4754, MIR181D, ZSCAN31, LINC01354, RN7SL813P, HES1, RN7SL215P, MIR6834, MIR6800, CD55, RAB11FIP1, DAXX, PLA2G2A, MAFK, WDR46, INTS1, TNRC18, PFDN6,
SSBP4, MALAT1, CXCL3, SNORD118, RFX1, RLN3, IL27RA, A1BG, BCLAF1, NUDT21, MIR6873, OGFOD1, RNA5SP236, LINC02577, ARL4A, LINC02901, LMNA, CERS6, PNMA6E, MEX3A, RBKS, BABAM2, CPLANE2, MYL6B, MYL6,
MFRP, CEP85L, RN7SL304P, TMEM107, MGAT5, EPB41, EFCAB11, TDP1, HJV, TXNIP, ZKSCAN3, CAP1, AP2S1, LINC00467, ZDHHC1, EXTL3, PIM1, NT5DC3, SHOX2, RN7SL667P, SYPL1, MIR612, RSRC1, MIR6799, SERPINB6,
RNF225, MIR3688-1, RAPGEF2, A1BG-AS1, RN7SL619P, TULP2, CSRNP1, RTN4, IL36G, IL36A, ERICH6, CCDC40, MAML3, GET3, CREBL2, KIF27, DNAI7, NPIPB2, SUN2, TEKT1, MIR3655, UBXN10, ZNF474, CFAP126, CFAP43,
GEMIN6, EFHC1, CFAP54, UBL7, ARID4A, ARMC3, CIMAP1C, MAK, IFT20, CCDC191, DNAAF6, MARCHF8, CIMIP5, NKAP, RNF130, CFAP210, SRSF7, CFAP99, HMBOX1, FOXJ1, DRC7, MKRN3, NEK11, SSBP1, TMEM67,
BCO2, PRR3, MTX1, CATIP, C19orf44, MRPS21, PRKCSH, CFAP141, CABIN1, RPL35A, CBLL1, MOK, CFAP96, PHOSPHO2, MNS1, LRGUK, CENPH, ETFRF1, MBTPS1, DNAL4, WEE2-AS1, TFAP4, MIR132, NDUFA2, LRRIQ3,
UBL7-DT, HM13, DNAJC16, NUPR1, GOLGB1, TENT5C, CALR3, SLC60A2, KCNRG, GET1, CYTH2, KLHL23, MZF1, SAMSN1-AS1, NOP14, MINDY1, DRC8, PRORP, FPGT, HSP90B1, OSR2, ZNF510, SNX29, MLF1, RFX3,
MBOAT4, HSD11B1L, FPGT-TNNI3K, DAZAP1, LINC01151, STAG2, LEMD2, INTS9, CCDC174, SPA17, TLCD3B, P4HB, FBXO32, PRUNE1, TSPYL1, TBL1X, TNFAIP1, C5AR1, GRK4, OTUD5, ACYP1, BABAM1, MIR4766, SMPD2, STAP2,
SLC7A11, CENPF, HIBADH, LRRC74B, WHRN, PCAT6, JUND, ZBTB35, SF3B5, RNU7-55P, NUP62CL, MICOS13, SRFBP1, ING3, ILF3, PRKN, TOR2A, HTR5A, RN7SL632P, CTU1, CASP9, OR2B2, LINC00970, ECT2, UFSP2,
ZSWIM8, IFT70B, CFAP298, SLC44A1, ARMH4, ILF3-DT, IFT70A, PSMA3-AS1, GNL1, UBE3C, MDH1, ASMER1, ZFYVE28, CLGN, MIR3188, RN7SL20P, YLPM1, DYRK1A, THBS3, CIMAP3, DNAH7, DCAF6, KLHL18, FAM76A, PPP1R15B,
HBP1, DYRK2, LCORL, SMG7, PPOX, PLA2G2C, EFHD2, ERICH6-AS1, MIR3652, HDGF, SMG7-AS1, MIR212, AZI2, ZCWPW2, LINC01132, PIK3R2, UBE2Z, LINC02288, SUB1, ODAD3, PPIL6, ZNF511, KLF4, OLMALINC, PPP2R3C,
RNU6-107P, MPND, DDX23, HEXIM1, SUMO3, AGPAT4, PPP1R12B, RNU6-218P, TREX1, NBAS, RN7SL284P, SARAF, SMAD5-AS1, DYNLT4, RNU6-722P, ASTE1, IPMK, RNF157-AS1, TBC1D16, STK40, NPAS4, IK, IBA57, TUBB4B, RFX3-DT,
PACRG, CIMIP6, FOXO6, LMO2, KIF9, CKAP4, ZBTB14, BMAL1, ELAPOR1, MCM5, MPC2, KMT5C, HSF1, CITED2, SFR1, RICTOR, NFATC2, COLEC12, BTBD19, CFAP276, IBA57-DT, NDUFAB1, BSG, CATIP-AS2, BOP1,
BBS9, RNA5SP245, TNXB, LINC01977, PLPP6, SMAD5, KDM5B, LINC02128, BAHCC1, MYADM, HTR5A-AS1, LINC02455, MRPL58, ADAR, TCP11L2, FAM81B, RC3H1, STK3, CHST11, ZNF511-PRAP1, TRA2A, HIPK1-AS1, ELK4, RN7SL814P, RNU6-103P,
RHOD, NUCB1, PLGRKT, BAIAP3, SGPL1, NPTN-IT1, ADGRE5, H1-0, RN7SL709P, KNCN, TSLIG3C, RNU6-299P, MET, SPOP, CCDC192, HIPK1, MLANA, CISD1, FYB2, NFATC1, LINC00596, GLG1, PRKAB1, REPIN1, IP6K2,
KRT19, SERPINE1, RNU6-765P, IGSF9, ZNF706, SOCS6, HAT1, CFAP20, MIR6073, PPP1R14D, GSG1, TRIR, MAPRE2, LINC00862, EIF2AK1, SIK3, MACC1, TMEM74B, MIR5689HG, KRTAP4-1, LYPLA2, FEM1C, TMEM219, TAGAP, RBM14-RBM4,
CXCL2, ZFP36L1, RBM14, LINC00309, RN7SL329P, CSTL1, LINC02427, ZFP36, STRIP1, MIR6132, RGS2, LRRC70, RBX1, PSMD10, MATN2, MTHFD2L, SCRN2, GSTO1, CYP2R1, CCDC8, ATG4A, SMCO1, FZD5, C1QTNF5, SSB,
MIR450B, SPATA6L, IRF2BP2, LINC00518, ERMN, DYNLRB1, RTN2, NEAT1, DDC-AS1, MIR450A1, MIR579, CHCHD1, KLF16, MIR4276, ETFB, SAE1, CTXN1, TET2-AS1, HJURP, SRF, MIR450A2, MIR4508, DEPDC5, RNF187, SMARCE1,
NFE2L1, TRIT1, MBNL2, RNU6-185P, FBXO31, RN7SL390P, PPP1R12C, RNU6-227P, PLAAT2, IAPP, ZC3H4, HTATIP2, IGFBP5, RN7SL734P, MIR4427, LINC01031, VGLL4, ZNF397, GPRIN1, MINPP1, MKRN3-AS1, SERPIND1, RNU6-543P, ARLN, RN7SL663P,
CACNA1G-AS1, FTH1, HIC1, RNU4-39P, MIR4524B, AHNAK, EEF2K, MIR542, LINC00886, NUMB, MAP1LC3B, PMFBP1, LINC02265, TUBGCP2, UGCG, C11orf24, KRTAP4-2, GCAT, NUDT4, IFNGR1, GAS2L1, LINC01798, SLC6A9, RNU6-1301P, RNU2-68P,
RIMBP3C, ALDH1L1-AS2, TMEM150B, HDC, SEMA4A, RAPGEF5, LINC02212, FLT3LG, CYTL1, RNU6-346P, RNU6-1128P, CACNA1G, ZNF77, BTN3A2, RNU6-178P, SLC25A17, ATP23, ZC2HC1C, RN7SL110P, RNU6-821P, KCNJ13, ZBTB33, SNORA14A, SSBP3, SULT2A1,
FAM174B, PLCL2, HBS1L, RNU105C, LINC02323, RPL36, MIR4530, THRSP, ANKRD35, NSFL1C, GAMT, CNPY4, CLDND2, STK38L, FAM177A1, ST6GAL1, RNU6-341P, SPTAN1, LINC01333, DUSP13B, RNU6-951P, PLD1, FAM131C, CSTPP1, RN7SL798P,
CDK8, TAF6, LINC02560, ATP1B3, ZSCAN12, SLC2A13, RNU6-549P, ITGAD, PGLYRP4, USP21, ELOVL2, MIR4740, ZEB2-AS1, DEPP1, RNU6-988P, ST3GAL2, TIPARP-AS1, BEX3, UBE2L3, PABIR2, TEX41, MT3, CBX7, MIR661, MIR1203,
BMF-AS1, SRI, PTPRH, HYI, KRTAP9-1, HYI-AS1, PLK3, GALE, PKHD1L1, PABIR3, IQCN, TTLL4, FAM241A, PRR14L, CIMIP2A, AFF1, UBE2T, RNU6-393P, SPAG9, CUL9, ELOVL2-AS1, NDEL1, RNU5B-3P, FIGNL1, BTBD1,
TRIM45, TBC1D14, MIR4515, AMN1, RC3H1-IT1, RPS9, PPTC7, MIR4423, ATP5F1C, ZDHHC11B, DTD2, MAP1LC3A, TES, ESYT1, LCA5, KIN, KRT15, LINC01973, TIPARP, KLHL8, GP9, RN7SL190P, RN7SKP245, RN7SL413P, ZC3H10,
FOCAD-AS1, OVCA2, MIR5689, TEX12, LINC01335, BAMBI, CMTM4, APOL6, RNU6-15P, HERC1, P2RX7, RGS9, WT1-AS, ZC3HAV1L, TMCO6, WT1, RNU6-782P, B3GALT4, RASL10A, RNF168, LINC00114, PNMA8C, LINC01800, PLEKHG2, COX10-DT,
COX10, RNASE11, UGT1A6, RN7SL851P, KCNJ6-AS1, MT1HL1, VASH2, RNA5SP117, ZNF584, KLHDC4, MIR4802, SNAPC2, DEFB133, MIR503, RNU6-797P, NUP42, MAPK1, COLQ, BHLHE40-AS1, RN7SL706P, MIR503HG, GOLGA7B-DT, MIR7975, C1GALT1, CYREN,
RN7SL568P, MIR424, LURAP1L, NKG7, SLC34A3, ZBED5, CALCB, IL1A, RPL41, MIR30D, MAS1L, RN7SL753P, CABP1, GOLGA7B, RNU6-137P, HIPK3, WWP1, LINC01724, EDEM1, ZNF280D, PSKH2, TLE5, DRC9, NDUFC2-KCTD14, CENPT,
RPL15, ZBED5-AS1, LMLN, RNU1-82P, RNU6-661P, CRISP1, TNIK, NDUFC2, RN7SKP221, ARHGDIA, PTRH1, LINC02255, TP53INP1, YIPF6, RNU6-160P, BFSP1, SPSB2, GLIPR1L1, SLFNL1-AS1, STPG3, HACL2, CATIP-AS1, ALDOA, MKNK1-AS1, BHLHE40,
CSPG4, LSM10, CIART, RNU6-605P, NUTF2, CD52, LAPTM5, LINC01914, IL18, DSTN, VPS13D, SNORD124, KBTBD2, MIR4309, CLCA2, HTR3E, DCTN6, MIR649, TNFRSF17, SP6, PRKCG, MNDA, PAGE4, UBXN11, LRP4,
TPM3, LINC01768, BMP2K, PTHLH, REXO1, ESYT2, IRF2BPL, RNA5SP320, PTPN4, EZR, TEX44, B4GALT3, RNA5SP426, OR8A1, RNA5SP168, LINC01841, KLF14, TFAP2A, ZNF839, NUDT9, MGAT4B, NOSTRIN, LINC02160, SNHG21, LEPROTL1,
PDK4, CLINT1, PHF13, SZT2-AS1, RNU5E-6P, SCARNA2, MED29, MIR6735, MIR6884, MIR190B, UGT1A5, TMEM86B, CERS6-AS1, TNPO1-DT, PAF1, LRRC46, TUBA1A, LEKR1, RNVU1-6, SQSTM1, MRPL10, HEXIM2, EFHB, HES7, IQGAP1,
LINC00629, RNU6-23P, RAB5A, DNAJC27, SPRED3, SLC7A4, ITPR2, ATP1A3, MECP2, KRT222, KCND1, POFUT4, LINC01719, STPG3-AS1, ALDH1L1, MVB12A, TNPO2, ZNF775, RNF224, BISPR, OR10G3, TMEM140, ZEB2, MIR6510, BST2,
UFC1, UBE4B, GGN, BTNL2, TUBA1C, KLHL21, IGF2BP2, TGFBR3L, TRAPPC9, KCNJ14, BAAT, MIR609, ATP2A2, SLC35B1, MIR92B, SCIN, DNAJC27-AS1, ENO2, MIR3175, MIR3128, RND1, DNAJC1, RBM12B, UBAP2L, GPR183,
KLHL31, CREB1, COPZ2, PALMD, ST7-AS2, ARL2BP, KCNT2, NHSL3, RNU1-15P, ATF6B, RN7SL40P, MIR30B, CD14, CSF1, ABHD15-AS1, LTAP1, CD274, TAS2R41, MIR6804, CPNE5, LINC02213, TIMM44, ANKLE1, ABCF1, PLCD3,
KRTAP4-3, MZF1-AS1, RNU6-884P, BEST2, SLC6A12, TCN2, RNU7-26P, SMARCA2, RNU7-171P, ATP5MG, DNM1P35, ABALON, RBM12B-AS1, DLG5, MIR152, UBE2M, EZR-AS1, MLN, RNU6-947P, NELFB, APEX2, RNU6-492P, SGF29, EPC2, PES1,
MIR6810, NCR2, MIR3683, RARS2, ZNF22, MRC1, EDC4, ORC3, RNU6-541P, MYCL, PLEKHG6, ATP5MC1, MIR6747, PITHD1, LILRB3, MAGEA4, ACBD4, ELOA-AS1, NAPB, PDIK1L, ZMIZ1, CARINH, ZNF22-AS1, DNMBP, MIR4281,
SCARNA21B, INAFM1, SH3BP5-AS1, RALGDS, C20orf202, LINC02565, MIR6504, DLG5-AS1, LINC01424, S100A9, USHBP1, CGN, LINC01925, RNY1P6, PIH1D1, SUN1, LIMK2, SAMD8, CYSRT1, MUC1, PTK2B, PKDCC, FAR2, ERAP1, RNF26,
COX6B2, RGL3, RNF7, C10orf105, BRF2, ALAS2, THAP11, CDC37L1-DT, ARHGEF3-AS1, PALM3, TRIM35, ALDH16A1, CDC37L1, CST11, ZSWIM8-AS1, CCDC93, MIR4270, SMARCA4, CHST3, UBE2G2, FKBPL, RNU4-27P, RN7SL494P, IL1R1, IL5RA,
ST6GALNAC1, LINC02198, SIGLEC9, NBN, RNU4-49P, TMEM97, MIR5191, TSPAN3, SNCB, KCTD13, ZMIZ1-AS1, TRNT1, ATP2B2-IT1, PFKFB1, EIF4E1B, LINC00184, STK33, NCALD, PRCC, SH3TC2-DT, GJC2, SYTL2, ALMS1, WDR55, ARG2,
HNRNPLL, JAK1, SH3TC2, LINC01890, IRF4, SEC24C, GSTZ1, POMT2, RN7SL255P, SLAMF6, MIR1301, BCL2L1, MT4, CBX4, SFRP5, MIR5680, ADRB2, CEP350, CTNNBL1, RNU6-436P, BMP10, SELENOM, RNU6-746P, FOXN3-AS1, HCN2,
RFX2, RNU6-1067P, RN7SKP249, GAL3ST1, SCARNA15, MIR584, SPINT1, WDFY2, TRAF5, MIR4775, CHD2, THEM4, LINC00189, RNU2-72P, ZNF250, RN7SKP69, ENSA, SPINT1-AS1, LINC00498, CYRIA, GAPLINC, MLH3, EFCAB14-AS1, RNU6-643P, DECR1,
SCGN, RNU6-7, ATPAF1, RN7SL111P, AGR2, LINC01331, RPL13A, TSEN34, DDR2, UGT1A7, MBOAT7, UGT1A4, BACH1, ATP1B1, RPL11, CHMP2A, GBE1, LHFPL3-AS2, MB, SMAD3, VPS52, ST8SIA6, H2BC17, RPS18, RNU6-758P,
STAM, RNF208, MIR3613, DNAJC17, TMSB4X, RNU6-1020P, RNU6-194P, HS1BP3-IT1, HSD17B11, NRBF2, H2AC17, ATRIP, STAM-DT, H3C12, LINC01359, ZFYVE19, MRGPRD, RBM4, FAM184A, THRA, SAMD13, ANXA1, LINC01569, MLXIP, GMNN,
RNU6-8, TTC16, TRIM13, SLFNL1, PLA2G5, HTR3E-AS1, RN7SL849P, SUPT20H, BEST4, OR10AC1, TP53I13, EXOC7, VSIR, TMEM43, PTGFRN, CHCHD4, DPH1, REXO5, RNU6-362P, RNA5SP66, TSR3, GNPTG, ZSCAN18, RNU6-946P, MIR6506,
GALR3, KLF6, PRMT3, PGPEP1, INPP5J, MBLAC1, SNORA68B, RNU7-193P, OPN1LW, SETD6, PIAS3, AGAP5, THEMIS, ENPP1, STK32C, PTOV1, PLCG1, SALL2, RNU7-94P, MIR942, UBAP1, TMEM14EP, TPPP, CBX5, GPATCH1,
RNU6-509P, HNRNPA1, IFI30, RNA5SP386, CBX8, VEGFD, HSPA8, LRRC27, CX3CR1, KMT2A, NEK6, AGFG1, SNORD32A, BORCS6, MIS18A-AS1, ABHD15, MIR1229, DHRS4, VSIG10L, OR2H1, LINC00499, RP9, OR11A1, LINC00676, GNA11,
OTUD3, RGS20, ZBTB48, NR2F6, HSD11B2, ISYNA1, KCTD2, PLCG1-AS1, SNORD33, SEMA7A, MIR6881, RNASET2, SMARCC2, SNORD34, SPINK4, AREG, NINJ2, SIAE, DRAM2, MBD4, ANXA2R, FCSK, ADCY10, TSBP1, IFT122,
CYP11A1, SNORD35A, KRTAP4-4, RN7SKP232, BEST1, MIS18A, FABP2, LINC02405, POLDIP2, PA2G4, SNORD125, LINC01888, SLC25A33, VMA12, SLC66A3, EEF1G, ZNF546, STAR, MED24, HPSE, ZNF341, PTOV1-AS1, KCNK1, SNORA59A, RN7SL418P,
STRN3, RHEX, TFAP2A-AS1, RNF185-AS1, USP48, LITAF, CEPT1, RHOBTB1, RNU6-732P, CCNB1, OSBPL7, ZFPM2-AS1, GGPS1, TAF3, TMEM184A, GPR33, RNF222, RN7SKP85, CYTH1, PPP4C, TAF4, SPC25, ALOXE3, LINC00963, NDFIP2,
MIR4651, MIR3937, AASDH, RNA5SP184, TMEM167B, TCTN1, F2R, NDFIP2-AS1, UBE2I, OR6S1, STEAP2-AS1, KDM7A-DT, BTN2A2, SPATA20, GRWD1, RN7SL681P, CHRNA9, TEX38, KDM7A, GAPVD1, RNF144A, MIR6802, MIR6807, MIR491, ITGB8,
MIR548AX, KCTD14, FAM194C, ARID4B, HMOX2, CDR2L, CLCNKB, THAP3, CSF3, AP4S1, MOCS3, DTWD1, FAM227B, RBM38, SIRPB2, ASH2L, MIR3195, DEFB114, EEPD1, ARMC2-AS1, NDUFS7, DPM1, ABCC1, SLAMF9, LINC00974,
PDLIM1, APH1A, EPS15L1, PPM1H, ABCA3, KLK14, ZFP92, GARIN5B, ATN1, SNORD14C, CTPS1, RNU1-30P, RN7SL685P, ARHGAP35, RARRES2, PPP1R21, PLEC, HEYL, RTN4RL1, BAG1, MIR6806, GRASLND, KRT13, RRP12, NUBPL,
GON4L, WSPAR, DPP9, TFCP2L1, ACSBG2, PGAM1, CHMP5, MIR6848, RNU6-1116P, SYT11, RN7SL291P, SNORD14D, LIM2, RASGRP4, TAX1BP1, COL14A1, MIR7854, HSD17B14, PPAT, NPRL3, MIR4723, LTC4S, SLC11A1, BAZ2B, TCP10L,
RNF6, PAICS, NME1, CCDC51, ABHD17A, LINC02443, DNAJA3, NME1-NME2, MICAL1, RNU6-205P, ZC3HC1, RN7SKP281, DPF1, MRPL34, ANKRD61, CORO7, CTNND1, TMA7, RN7SKP155
